# establishment of synaptic vesicle localization (GO:0097480)

Organism: Caenorhabditis elegans
Source: WormEnrichr library Coexpression Predicted GO Biological Process 2018
Set type: genes predicted for the term from their co-expression with genes already linked to it

Genes (200):
unc-14, lgc-31, apa-2, dop-5, rbc-1, twk-17, aex-3, dep-1, unc-103, amt-3, M03C11.1, pac-1, jph-1, trp-2, gpa-7, hif-1, egl-21, cdk-14, zag-1, cal-4, ubc-17, unc-36, unc-79, zfh-2, cab-1,
olrn-1, cho-1, unc-70, sulp-1, dop-6, unc-64, plx-2, acy-1, scd-2, pde-1, unc-26, egl-10, cpna-5, twk-39, grk-2, cfi-1, jac-1, lrp-2, egl-8, npr-3, lgc-46, npr-18, stn-1, kin-2, tyra-3,
lin-59, mca-3, mec-1, rig-6, unc-41, nca-2, bug-1, unc-104, lgc-39, rab-3, twk-7, unc-9, slo-1, cca-1, ptp-3, unc-80, klc-2, flp-1, unc-68, tag-180, tbc-16, nlp-14, kin-29, gar-2, madd-2,
slo-2, pde-6, feh-1, spc-1, sad-1, syg-1, lgc-58, daf-37, lron-14, dyn-1, marc-5, egl-2, tbc-17, egl-19, zfp-1, jnk-1, nsf-1, ida-1, unc-53, lin-2, rga-6, mgl-2, dgk-1, fmi-1, gcy-22,
dkf-2, vab-10, unc-18, ten-1, K11H12.9, trk-1, lin-14, unc-77, hda-4, abts-3, pde-3, tub-2, clip-1, che-12, snt-4, ceh-24, dys-1, unc-10, lad-2, cccp-1, tax-6, ckk-1, npr-16, unc-58, unc-44,
acy-2, gar-1, F10E7.9, gbb-2, unc-7, ccb-1, unc-13, kcc-2, unc-25, syd-1, sol-1, B0198.3, cmk-1, glc-3, atgp-1, eat-4, rimb-1, zoo-1, daf-4, gpcp-1, madd-4, unc-49, tom-1, mgl-3, pde-4,
sma-9, unc-33, F54C9.7, dop-2, kcnl-2, cha-1, sbt-1, snt-3, daf-5, par-1, dlk-1, qui-1, kin-1, che-3, snn-1, tbc-8, glr-1, camt-1, cdka-1, acr-5, lgc-56, unc-73, glr-5, rpm-1, pag-3,
mapk-15, ptl-1, magi-1, gnrr-4, ckr-2, kpc-1, ser-3, ncx-4, rbf-1, dop-1, unc-43, unc-31, unc-2, plc-1, pkc-1, unc-16, tpa-1, F21D12.3, unc-32, shn-1, exc-7, gbb-1, pdfr-1, tmc-1, frm-3
